Organism: Homo sapiens
Source: Enrichr library Azimuth 2023
Set type: marker genes of a cell type
Resource: https://azimuth.hubmapconsortium.org/

Genes (9):
- ACVRL1 (activin A receptor like type 1)
- GALNT18 (polypeptide N-acetylgalactosaminyltransferase 18)
- IPO7 (importin 7)
- PECAM1 (platelet and endothelial cell adhesion molecule 1)
- RALA (RAS like proto-oncogene A)
- SH3BP5 (SH3 domain binding protein 5)
- SRSF11 (serine and arginine rich splicing factor 11)
- VAT1 (vesicle amine transport 1)
- WWTR1 (WW domain containing transcription regulator 1)

Gene list: Lung v1-L1-Capillary Intermediate
